GO term: presynapse assembly
Species: Drosophila melanogaster
Database: Gene Ontology annotations
Description: The aggregation, arrangement and bonding together of a set of components to form a presynapse.
Identifier: GO:0099054
Synonyms: presynapse biogenesis; presynaptic terminal assembly
Parent terms: is a cellular component assembly; is a presynapse organization; part of synapse assembly
Child terms with annotated genes: presynaptic membrane assembly (6); presynaptic active zone assembly (4)
Aspect: biological process
Evidence codes: IDA direct assay; IMP mutant phenotype

Genes annotated directly (2):
- Liprin-alpha (Liprin-alpha): involved in, IDA (occurs in neuromuscular junction) PMID:11931739; IMP (occurs in neuromuscular junction) PMID:11931739
- Arl8 (ADP ribosylation factor-like 8): involved in, IMP PMID:30174114

Further genes annotated to more specific terms (10):
- Fife (fife)
- Nlg1 (Neuroligin 1)
- Nlg2 (Neuroligin 2)
- Nlg3 (Neuroligin 3)
- Nlg4 (Neuroligin 4)
- CG42795 (uncharacterized protein)
- brp (bruchpilot)
- Nrx-IV (Neurexin IV)
- Rim (Rab3 interacting molecule)
- Nrx-1 (Neurexin 1)
